AK1 (Homo sapiens): relations recorded in curated interaction databases

AK1 interacts with ABTB2 (BioGRID) [PMID 33961781]; ACOT1 (BioGRID) [PMID 31536960]; AK2 (BioGRID) [PMID 31536960]; AK3 (BioGRID) [PMID 31536960]; APP (BioGRID) [PMID 21832049]; B3GLCT (IntAct/BioGRID) [PMID 26496610]; BRD4 (BioGRID) [PMID 21555454, 32416067]; BUD13 (IntAct/BioGRID) [PMID 26496610]; CD2BP2 (IntAct/BioGRID) [PMID 26496610]; CFTR (IntAct) [PMID 29924966, 36012204]; COBLL1 (IntAct/BioGRID) [PMID 26496610]; CRYZ (BioGRID) [PMID 35831314]; DECR1 (IntAct/BioGRID) [PMID 26496610]; E2F4 (BioGRID) [PMID 35253629]; FAHD1 (BioGRID) [PMID 31536960]; FHL2 (BIND/BioGRID/HPRD) [PMID 12432079]; GEMIN5 (IntAct/BioGRID) [PMID 26496610]; GIMAP8 (BioGRID) [PMID 31536960]; GTF2E2 (BioGRID) [PMID 33961781]; HINT1 (BioGRID) [PMID 31536960]; HNRNPU (IntAct/BioGRID) [PMID 30021884]; HTRA4 (IntAct/BioGRID) [PMID 31470122]; IDH1 (BioGRID) [PMID 22939629]; KDM3B (IntAct/BioGRID) [PMID 26496610]; KMT2C (IntAct/BioGRID) [PMID 17353931].
AK1 interacts with LYPLAL1 (BioGRID) [PMID 31536960]; MAPT (IntAct) [PMID 32812023, 35063084]; MRE11 (IntAct/BioGRID) [PMID 26496610]; NBAS (IntAct/BioGRID) [PMID 26496610]; NUDT19 (BioGRID) [PMID 31536960]; NXF1 (BioGRID) [PMID 22658674]; OGT (IntAct/BioGRID) [PMID 26496610]; OR2K2 (BioGRID) [PMID 33961781]; PCF11 (IntAct/BioGRID) [PMID 26496610]; PCNA (IntAct) [PMID 26030842]; PLEKHA4 (BioGRID) [PMID 31091453]; PRKN (BioGRID) [PMID 35256949]; PRNP (BioGRID) [PMID 36543142]; PTRHD1 (BioGRID) [PMID 31536960]; RAB11FIP2 (IntAct/BioGRID) [PMID 26496610]; RPN2 (BioGRID) [PMID 36168628]; SAR1B (BioGRID) [PMID 35271311]; SH3BGRL (BioGRID) [PMID 31536960]; SLC12A2 (IntAct/BioGRID) [PMID 26496610]; SNCA (BioGRID) [PMID 36634849]; SUCLG2 (IntAct/BioGRID) [PMID 26496610]; SUMF2 (BioGRID) [PMID 31536960]; TERF1 (IntAct/BioGRID) [PMID 21044950]; TERF2IP (IntAct/BioGRID) [PMID 21044950]; TIA1 (IntAct/BioGRID) [PMID 26496610].
AK1 interacts with TINF2 (IntAct/BioGRID) [PMID 21044950]; TM4SF20 (BioGRID) [PMID 33961781]; TRIM63 (BioGRID) [PMID 15967462]; TRIM67 (BioGRID) [PMID 36215168]; TXN (BioGRID) [PMID 31536960]; TXN2 (BioGRID) [PMID 31536960]; UTP4 (IntAct/BioGRID) [PMID 26496610]; VAMP8 (BioGRID) [PMID 35271311]; ZRANB1 (BioGRID) [PMID 35944360].